Organism: Homo sapiens
Source: miEAA, GO Annotations indirect mature

microRNAs (206):
hsa-miR-217-5p, hsa-miR-2113, hsa-miR-6894-5p, hsa-miR-1226-3p, hsa-miR-1225-3p, hsa-miR-3975, hsa-miR-106b-5p, hsa-miR-378a-5p, hsa-miR-370-3p, hsa-miR-6516-5p, hsa-miR-20a-5p, hsa-miR-15a-5p, hsa-miR-6888-3p, hsa-miR-4728-5p, hsa-miR-1304-5p, hsa-miR-375-3p, hsa-miR-4801, hsa-miR-5010-3p, hsa-miR-2467-5p, hsa-miR-509-3-5p, hsa-miR-485-3p, hsa-miR-607, hsa-miR-204-5p, hsa-miR-221-3p, hsa-miR-1343-5p,
hsa-miR-1-5p, hsa-miR-320b, hsa-miR-3688-5p, hsa-miR-4713-5p, hsa-miR-3162-3p, hsa-miR-183-3p, hsa-miR-4270, hsa-miR-5586-3p, hsa-miR-532-3p, hsa-miR-4433a-3p, hsa-miR-4474-3p, hsa-miR-218-1-3p, hsa-miR-4763-5p, hsa-miR-6848-3p, hsa-miR-1913, hsa-miR-6887-5p, hsa-miR-4485-5p, hsa-miR-8485, hsa-miR-4768-3p, hsa-miR-34b-3p, hsa-miR-1233-3p, hsa-miR-10a-5p, hsa-miR-7-5p, hsa-miR-15b-3p, hsa-miR-3178,
hsa-miR-3196, hsa-miR-7849-3p, hsa-miR-320c, hsa-miR-455-3p, hsa-miR-6821-5p, hsa-miR-4537, hsa-miR-582-5p, hsa-miR-940, hsa-miR-875-5p, hsa-miR-4429, hsa-miR-3144-3p, hsa-miR-8085, hsa-miR-331-3p, hsa-miR-6760-3p, hsa-miR-6765-5p, hsa-miR-6821-3p, hsa-miR-149-3p, hsa-miR-1193, hsa-miR-132-5p, hsa-miR-520a-5p, hsa-miR-4731-3p, hsa-miR-4722-5p, hsa-miR-34b-5p, hsa-miR-6816-5p, hsa-miR-3175,
hsa-miR-4418, hsa-miR-520h, hsa-miR-873-5p, hsa-miR-101-3p, hsa-miR-939-5p, hsa-miR-95-5p, hsa-let-7b-5p, hsa-miR-6790-3p, hsa-miR-3150a-3p, hsa-miR-6877-5p, hsa-miR-4765, hsa-let-7a-5p, hsa-miR-519d-3p, hsa-miR-6089, hsa-miR-210-3p, hsa-miR-34c-3p, hsa-miR-200a-5p, hsa-miR-4511, hsa-miR-3191-3p, hsa-miR-22-3p, hsa-miR-223-5p, hsa-miR-7154-3p, hsa-miR-206, hsa-miR-6776-3p, hsa-miR-1827,
hsa-miR-4289, hsa-miR-377-3p, hsa-miR-6843-3p, hsa-miR-6721-5p, hsa-miR-6785-5p, hsa-miR-6787-5p, hsa-miR-6763-5p, hsa-miR-3973, hsa-miR-658, hsa-miR-3180-3p, hsa-miR-4789-5p, hsa-miR-1286, hsa-miR-124-3p, hsa-miR-6754-5p, hsa-miR-4716-3p, hsa-let-7f-5p, hsa-miR-891a-3p, hsa-miR-4441, hsa-miR-30a-5p, hsa-miR-19b-3p, hsa-miR-6825-5p, hsa-miR-4779, hsa-miR-6840-3p, hsa-miR-6883-5p, hsa-miR-665,
hsa-miR-624-3p, hsa-miR-5694, hsa-miR-629-3p, hsa-miR-509-5p, hsa-miR-92b-5p, hsa-miR-96-5p, hsa-miR-3180, hsa-miR-4644, hsa-miR-200c-3p, hsa-miR-193b-3p, hsa-miR-25-5p, hsa-miR-640, hsa-miR-615-5p, hsa-miR-320d, hsa-miR-6795-5p, hsa-miR-182-5p, hsa-miR-1908-5p, hsa-miR-506-5p, hsa-miR-4255, hsa-miR-6878-3p, hsa-miR-4649-3p, hsa-miR-34a-3p, hsa-miR-7845-5p, hsa-miR-3188, hsa-miR-20b-5p,
hsa-miR-7108-5p, hsa-miR-150-3p, hsa-miR-181a-5p, hsa-miR-6794-5p, hsa-miR-663a, hsa-miR-200a-3p, hsa-miR-324-3p, hsa-miR-17-5p, hsa-miR-216b-3p, hsa-miR-122b-5p, hsa-miR-8062, hsa-miR-4767, hsa-miR-142-3p, hsa-miR-4488, hsa-miR-3120-5p, hsa-miR-6807-3p, hsa-miR-7112-5p, hsa-miR-3180-5p, hsa-miR-613, hsa-miR-1-3p, hsa-miR-320e, hsa-miR-6807-5p, hsa-miR-93-5p, hsa-miR-6884-5p, hsa-miR-4756-5p,
hsa-miR-485-5p, hsa-miR-6847-5p, hsa-miR-200b-3p, hsa-miR-885-5p, hsa-miR-6808-5p, hsa-miR-520g-3p, hsa-miR-29a-5p, hsa-miR-34a-5p, hsa-miR-525-5p, hsa-miR-1321, hsa-miR-1237-5p, hsa-miR-320a-3p, hsa-miR-6815-3p, hsa-miR-214-3p, hsa-miR-548l, hsa-miR-6499-3p, hsa-miR-139-3p, hsa-miR-512-5p, hsa-miR-132-3p, hsa-miR-4739, hsa-miR-6867-3p, hsa-miR-744-5p, hsa-miR-2392, hsa-miR-4524a-3p, hsa-miR-1976,
hsa-miR-155-5p, hsa-miR-3940-3p, hsa-miR-6893-5p, hsa-miR-16-5p, hsa-miR-4697-5p, hsa-miR-6731-5p

microRNA set: regulation of protein localization to cell surface (GO:2000008)
